chemical compound excretion: decreased (ethyl acetate)
Saccharomyces cerevisiae S288C, Saccharomyces Genome Database phenotype annotations

Parent terms: is a chemical compound excretion: decreased

Genes whose perturbation gives this phenotype (2):
- ATF1 (alcohol O-acetyltransferase): null, classical genetics, relative levels reduced to about 65% that of the wildtype control; null, classical genetics, 40% decrease relative to wildtype PMID:12957907
- ATF2 (alcohol O-acetyltransferase): null, classical genetics, 13% decrease relative to wildtype PMID:12957907
